# Pou3f3

Organism: Mus musculus
Source: miEAA, miRTarBase mature

microRNAs (9):
mmu-miR-140-3p, mmu-miR-329-3p, mmu-miR-340-5p, mmu-miR-362-3p, mmu-miR-466f-3p, mmu-miR-466q, mmu-miR-467f, mmu-miR-497b, mmu-miR-669c-3p
